Disease: early-onset vitamin B6-dependent epilepsy 1
Species: Drosophila melanogaster
Database: Alliance of Genome Resources disease annotations
Description: A pyridoxine-dependent epilepsy that has material basis in homozygous or compound heterozygous mutation in the PLPBP gene on chromosome 8p11.23.
Identifier: DOID:0080769
Synonyms: EPEO1; EPILEPSY, EARLY-ONSET, 1, VITAMIN B6-DEPENDENT; EPVB6D; PDE-PLPBP; PLPBP-RELATED CONDITION
Parent terms: is a pyridoxine-dependent epilepsy
Evidence codes: IEA electronic annotation

Associated genes (1):
- CG1983 (uncharacterized protein): implicated via orthology, IEA based on PLPBP (Hsa), YBL036C (Sce), plpbp (Dre)
